GO term: ADP-ribosylglutamate-[protein] hydrolase activity
Species: Macaca mulatta
Database: Gene Ontology annotations
Description: Catalysis of the reaction: 5-O-(ADP-D-ribosyl)-L-glutamyl-[protein] + H2O = L-glutamyl-[protein] + ADP-D-ribose + H+.
Identifier: GO:0140293
Synonyms: ADP-ribosylglutamate hydrolase activity
Parent terms: is a hydrolase activity, hydrolyzing N-glycosyl compounds; is a catalytic activity, acting on a protein
Aspect: molecular function
Evidence codes: IBA biological aspect of ancestor; IEA electronic annotation

Genes annotated directly (3):
- OARD1 (O-acyl-ADP-ribose deacylase 1): enables, IBA; IEA
- MACROD2 (mono-ADP ribosylhydrolase 2): enables, IBA; IEA
- MACROD1 (mono-ADP ribosylhydrolase 1): enables, IBA; IEA
